GO term: calcium:proton antiporter activity
Species: Sus scrofa
Database: Gene Ontology annotations
Description: Enables the transfer of a solute or solutes from one side of a membrane to the other according to the reaction: Ca2+(in) + H+(out) = Ca2+(out) + H+(in).
Identifier: GO:0015369
Synonyms: calcium:hydrogen antiporter activity
Parent terms: is a calcium:monoatomic cation antiporter activity; is a metal cation:proton antiporter activity
Aspect: molecular function
Evidence codes: IBA biological aspect of ancestor; IEA electronic annotation

Genes annotated directly (2):
- GHITM (growth hormone inducible transmembrane protein): enables, IEA
- LETM1 (leucine zipper and EF-hand containing transmembrane protein 1): enables, IBA; IEA
